TG(22:4(7Z,10Z,13Z,16Z)/14:0/22:5(4Z,7Z,10Z,13Z,16Z))
Homo sapiens, Harmonizome dataset HMDB Metabolites of Enzymes

Link: http://www.hmdb.ca/metabolites/HMDB54641
Set type: metabolite
Association: protein-metabolite associations by manual literature curation
Measurement: association by literature curation

Genes (34):
APOA1, APOA4, APOA5, APOB, APOC3, APOE, CD36, CEL, CES1, CETP, CPT1A, CPT1B, CPT2, DGAT1, DGAT2, LIPA, LIPC, LIPE, LIPF, LIPG, LPL, MGLL, MOGAT1, MOGAT2, MOGAT3,
MTTP, P4HB, PLB1, PNLIP, PNLIPRP1, PNLIPRP2, PNPLA3, PNPLA4, SLC27A1
